Organism: Drosophila melanogaster
Source: Alliance of Genome Resources disease annotations
Evidence codes: IEA electronic annotation

Associated genes (1):
- ci (cubitus interruptus): implicated via orthology, IEA based on GLI3 (Hsa)

Disease: preaxial polydactyly type IV
A polydactyly that has material basis in heterozygous mutation in the GLI3 gene on chromosome 7p14.
Identifier: DOID:0060985
Synonyms: CP1; crossed polydactyly type 1; crossed polydactyly type I; POLYSYNDACTYLY 4; PPD4; preaxial polydactyly 4
Parent terms: is a autosomal dominant disease; is a Preaxial Polydactyly
